T cell, Ascites, Ovarian Cancer
Homo sapiens, CellMarker 2.0

Cell Ontology: CL:0000084
Papers: Proliferation of CD4CD25Foxp3 regulatory T lymphocytes in ex vivo expanded ascitic fluid from primary and recurrent ovarian carcinoma. Journal of gynecologic oncology 2010 (PMID 20379446) | Immune profiling and identification of prognostic immune-related risk factors in human ovarian cancer. Oncoimmunology 2019 (PMID 30713791)
Tissue: Ascites
Condition: Ovarian Cancer

Marker genes (4):
- CD28 (CD28 molecule): experiment (PMID 30713791)
- CD4 (CD4 molecule): experiment (PMID 20379446)
- CD8A (CD8 subunit alpha): reported as CD8; experiment (PMID 20379446)
- IL7R (interleukin 7 receptor): reported as CD127; experiment (PMID 30713791)
